Cell type: Splat_412, allen brain
Species: Homo sapiens
Database: Human Reference Atlas ASCT+B tables
Located in: hypothalamus
Organ: allen brain
References: Siletti, Kimberly et al. 2022. "Transcriptomic diversity of cell types across the adult human brain." bioRxiv. https://doi.org/10.1101/2022.10.12.511898; https://doi.org/10.1101/2022.10.12.511898

Gene markers (3):
- RP11-964E11.3
- ISL1 (ISL LIM homeobox 1)
- LEF1 (lymphoid enhancer binding factor 1)
